Organism: Homo sapiens
Source: Gene Ontology annotations
Aspect: biological process
Evidence codes: IDA direct assay; IEA electronic annotation; IGI genetic interaction; IMP mutant phenotype; ISS sequence or structural similarity; TAS traceable author statement

Genes annotated directly (9):
- FOXP1 (forkhead box P1): involved in, IMP PMID:24023716
- PPIA (peptidylprolyl isomerase A): involved in, IDA PMID:15130913
- HOXA9 (homeobox A9): involved in, IMP PMID:22269951
- P2RX4 (purinergic receptor P2X 4): involved in, TAS PMID:12088286
- SMAD4 (SMAD family member 4): involved in, IEA
- CXCL10 (C-X-C motif chemokine ligand 10): involved in, IGI with CXCR3 PMID:19470579
- TGFBR1 (transforming growth factor beta receptor 1): involved in, ISS
- BMPER (BMP binding endothelial regulator): involved in, IDA PMID:18787191
- PRMT5 (protein arginine methyltransferase 5): involved in, IMP PMID:22269951

Further genes annotated to more specific terms (1):
- TCIM (transcriptional and immune response regulator)

GO term: endothelial cell activation
The change in morphology and behavior of an endothelial cell resulting from exposure to a cytokine, chemokine, cellular ligand, or soluble factor.
Identifier: GO:0042118
Parent terms: is a cell activation
Child terms with annotated genes: endothelial cell activation involved in immune response (1)
